congenital heart defects, hamartomas of tongue, and polysyndactyly
Rattus norvegicus, Alliance of Genome Resources disease annotations

A syndrome characterized by congenital heart defects, hamartomas of tongue, and polysyndactyly that has material basis in homozygous or compound heterozygous mutation in the WDPCP gene on chromosome 2p15.

Identifier: DOID:0111591
Synonyms: CHDTHP; heart defect, tongue hamartoma and polysyndactyly; heart defect-tongue hamartoma-polysyndactyly syndrome; Orstavik Lindemann Solberg syndrome; Ostravik-Lindemann-Solberg syndrome
Parent terms: is a autosomal recessive disease; is a syndactyly; is a congenital heart disease; is a syndrome; is a hamartoma; is a Tongue Neoplasms
Evidence codes: IEA electronic annotation

Associated genes (1):
- Wdpcp (WD repeat containing planar cell polarity effector): implicated via orthology, IEA based on WDPCP (Hsa)
